secretory diarrhea
Homo sapiens, Harmonizome dataset DISEASES Text-mining Gene-Disease Association Evidence Scores

Secretory diarrhea is a diarrhea where there is an increase in the active secretion, or there is an inhibition of absorption causing little to no structural damage. The most common cause of this type of diarrhea is a cholera toxin that stimulates the secretion of anions, especially chloride ions. (Human Disease Ontology, DOID_0050129)

Set type: disease
Association: gene-disease associations from automated text-mining of biomedical literature
Measurement: association by text-mining

Genes (85):
SNX18, NHERF4, SST, CFTR, SHANK2, MYO5B, GUCY2C, VIP, GCC2, NPR1, PRKG2, PDZK1, GCC1, SLC26A3, SLC9A8, NHERF2, DERL1, KCNN4, NHERF1, SORBS2, PPY, PRKG1, CALCOCO2, SLC9A3, GAST,
TRIM44, GOPC, VPS72, CALM3, CALM2, SUB1, CALM1, RAB11A, TAMALIN, SLC9A5, GPR135, SYVN1, MYO6, ALYREF, BEST1, SLC26A6, TJP1, ADORA2B, LPAR2, CHGA, FLOT1, KCNN3, CALCA, SLC9A1, FABP2,
DNAH8, RAB8A, CALB1, TAC1, CHEK1, NPY, MRPL49, KCNQ1, ALPI, NT5E, SSTR1, NTS, KCNMA1, PTAFR, PDE4D, SSTR5, P4HB, ABCC4, ANO1, MME, NPPC, CHAT, NDUFB11, SGK1, MYO7A,
SERPINA4, CCK, NAAA, LTF, SSTR2, PYY, CDH1, PTGIR, KLK1, NOG
